Gene signatures from one study
Organism: Homo sapiens
Source: MSigDB 2026.2.Hs, chemical and genetic perturbations

11 genes: CXCL3, CCL15, LILRB1, KLF6, CXCL6, CCL21, CSF2RB, CCL2, CCL7, CCL5, CXCL13
These are: Chemokine genes up-regulated within 2 hr of c-Myc activation in a mouse model of Myc-induced pancreatic beta-cell tumorigenesis. Source: Fig. 1aS. Study organism: Mus musculus.
Set name: SOUCEK_MYC_TARGETS

Publication: Soucek L et al., PMID 17906636
Datasets: GSE4356
Abstract: An association between inflammation and cancer has long been recognized, but the cause and effect relationship linking the two remains unclear. Myc is a pleiotropic transcription factor that is overexpressed in many human cancers and instructs many extracellular aspects of the tumor tissue phenotype, including remodeling of tumor stroma and angiogenesis. Here we show in a beta-cell tumor model that activation of Myc in vivo triggers rapid recruitment of mast cells to the tumor site-a recruitment that is absolutely required for macroscopic tumor expansion. In addition, treatment of established beta-cell tumors with a mast cell inhibitor rapidly triggers hypoxia and cell death of tumor and endothelial cells. Inhibitors of mast cell function may therefore prove therapeutically useful in restraining expansion and survival of pancreatic and other cancers.
